Organism: Homo sapiens
Source: Harmonizome dataset Allen Brain Atlas Adult Human Brain Tissue Gene Expression Profiles
Set type: tissue
Association: gene-tissue associations by differential expression of gene across tissues
Measurement: gene expression by microarray

High expression (1637):
PITX3, INS, APBA1, GPR161, GPR152, ARHGAP5-AS1, SLC6A3, NTN1, STX7, GLA, CCL3L1, MFSD6, SPCS3, SYAP1, SDC1, ACTR10, EN1, CLPTM1L, LMX1B, ALDH1A1, RET, PBX1, KCNJ6, ZNF860, TBL3,
CEACAM4, TRPV1, PEX7, PSMC1, PYGL, KLHL13, DRD2, ZNF503, RNF144B, ZW10, ENPP1, SCRN1, GFER, SEMA6D, NTSR1, KLHL1, MYOM1, SLC2A13, GFRA1, TFDP2, ELAVL2, RCAN2, CMAS, LMOD3, PID1,
TANGO2, ARMH3, MTOR, ZAR1, ASB5, KIF26B, GARIN1B, SRPX2, ST8SIA6, HMGA2, ATP6V1B2, TUB, SRPK2, KCNN3, NUDT16, MAST2, CISD3, DENR, SH3BGRL3, DYNC1I1, KANK4, ZNRD2, ASMT, MCC, CDC27,
SIAH3, MSANTD3, ARHGAP11B, GDF5, ATP6V0B, C8orf33, MRPS25, IMMT, OSBPL10, TH, STX18, GSTK1, MRPL13, PCDH10, DEF8, SORD, TIMM8A, TOX4, PSMC1P4, IGFBP4, BEND4, CHCHD2, CPEB3, POMP, RANBP9,
TTPAL, LSG1, ABHD2, DCTN5, SLC10A4, TPGS2, OC90, PSME3, TRPC6, NCAPG, YTHDC2, HMBOX1, TWIST1, SLC18A1, CLDN1, GBF1, LOC441052, SLC35F6, FXN, GPR26, COL11A1, SCUBE1, GRB10, CADM2, IFTAP,
NPEPPS, SDC2, THAP8, TOMM40, CAB39L, ACTR8, CHRM5, CRYGD, CDC42, DDA1, RLIMP3, POU3F2, RAB3A, SERGEF, PPIP5K2, PHF23, CCDC178, REEP1, EMC3, CHRNA4, ROBO2, PFN1P2, PDZD11, ZFHX4-AS1, SHOC2,
MRM3, MAGI3, RAPH1, CORO2A, PDCL3, GOLPH3L, RABL3, TBC1D9, SLC18A2, VAV2, TMEM164, TCP11L1, PSMD4, EPHB2, PSMD12, LRRC8A, GBA1, TMEM255A, LPGAT1, YME1L1, DENND2A, TM2D2, SLC25A28, KIF3C, GBE1,
FLJ30901, PRPS1L1, PDCL3P4, GAPDH, AP3S2, INTS12, USP35, NCSTN, LOC339352, CCL3, ZNF480, TSR1, SPR, WT1-AS, TUSC2, SH3BGRL, MRPL12, MLYCD, UGGT1, FAM229B, GSS, MAP3K20, APEX1, ERP29, PGAM1P8,
GALNTL6, CD6, SNRPB2, OR7E156P, AP1M1, DSTN, UBFD1, UQCC1, LINC00261, HARS1, OPTN, UQCR11, CCL18, SYNRG, JMJD4, CHRNB3, RXFP3, MGC24103, BCS1L, GSG1L, FARSB, CDC16, SEC62, SEZ6L, EBF3,
DDX52, BCAT1, RHOF, UNC13C, TERT, CYB5R1, KIAA0586, TMEM208, GALT, TOX2, OR7E36P, ATP6V1G1, NPNT, SOX6, SSU72P1, HMX2, CARS1, COL12A1, TOM1, CETN4P, RAB3C, CYTOR, CLTCL1, C6orf62, SUDS3,
PDE6H, TMEM141, SLC8A1, RLIM, LRRC55, PTDSS1, INSYN1, SNAP29, CPLX2, TUBB2B, DDC, TRIM42, SMG5, NIPSNAP1, RAB39B, MFN2, KPNA6, CHEK1, FJX1, DSTNP3, ST3GAL1, OAZ3, PFN1, OR7G1, PLEKHA3,
PSMD13, NTPCR, ACOT7, GCAT, BNIP1, TPM3P9, ZMAT3, PSMC5, EFCAB5, VRK1, MPV17L2, TOX3, UBXN8, EXOC6B, DYNC1LI1, NIPSNAP3A, MAGI1, SLC27A4, SLX9, C19orf53, TRAK1, FAH, PRR4, HPGD, NR4A2,
RNF14, ZFHX4, SIGLEC8, CIB3, COMTD1, PAM16, UBQLN1, MAP1LC3BP1, CEP41, BCAS2, C4orf33, SLC9B2, FLYWCH2, SYT17, RNFT2, CERT1, ZSWIM4, FAM199X, PEDS1-UBE2V1, SCFD2, RRP36, PF4V1, DOK6, AJAP1, DMAC2,
SAP30BP, HPS3, DAPL1, POLR1G, SLC2A4, FIG4, VAMP2, TOMM22, EHBP1, TXNL4A, FKBPL, H2AC17, CNTN4, SV2C, AIMP1, RAB14, FLVCR1, CFAP119, HSPA9, USP9X, UPRT, MAP1LC3B, HMMR, PHYHIPL, UBE2T,
C16orf95, CLCN7, MFSD1, UCHL1, PCDH18, DUSP3, CLIP3, ADK, LINC01260, SNX25, SRP14, FAM43B, RSPO2, HUWE1, LARGE2, WARS1, BTN2A3P, TIRAP, TMCC3, L3MBTL4, OLFM3, RGS9BP, AGK, FDX1, SMAP1,
CD276, LDHD, HEATR5B, RAB3GAP1, CASP2, CHRFAM7A, FAM135B, VGLL3, VPS33A, ZNF470, DLD, DCUN1D1, UGDH, NOPCHAP1, MRPL2, ACTR1A, LOC100289143, LDHB, GALNT2, HIGD1A, PRLHR, GLMP, STRAP, ARHGAP5, SPHK2,
CA13, USP32, VPS8, RPL13AP17, ACP1, COX7C, POLR2C, DNAJC6, KLHDC7B, MRGPRG-AS1, TFF3, SURF4, EPS15, ZNF593, BCO2, CERS6, METTL1, VKORC1L1, BMP2, SOD1, SLC67A2, MRPS12, LARP4, PTPRU, LOC283683,
SMIM10L2B, SLC23A2, MATN3, AMBN, GCH1, ADM, CHMP2B, AHCYL2, PRR13, DIABLO, ACTR6, WBP2, SYNJ1, BCL2L13, BBS4, NYAP2, CREB3L1, PGAM1P5, LONP2, SEC11C, GTPBP4, RAP1GDS1, DPH3P1, BOD1, CTSLP6,
KGD4, TRAPPC14, TAL2, LINC00886, MAN2A2, PPP2R5D, PTDSS2, LAMTOR1, UBE2F, AXL, PTRH1, OR7E24, VAV3, MAP1LC3A, MTMR9, GGN, MCUR1, TMEM200C, RETREG1, PLCXD2, PLBD2, GLRX3, CCT6A, ASRGL1, CCDC127,
FAM32A, ARHGAP11A, KPNB1, ASCL5, EPHA5-AS1, RAB4A, ACBD4, OR10H5, KLHDC10, KRABD5, FGF23, EIF4G2, HSD17B12, TRMT61A, ABCG1, OR52N4, SUMO3, POLR2L, ARHGEF11, MSI2, KIFBP, TXNDC17, MYRIP, ZDHHC6, VAX2,
SEC23A, MAP1LC3C, EYA4, SNX16, REXO2, ANKRD29, BRMS1, MISP, UHMK1, GLB1, TSFM, YPEL2, SLC35C1, LETM1, GOLGA2P11, SCAF1, EPHX2, SH3BGRL2, HUS1, PITHD1, FOXE1, TMEM214, ENPP5, NDUFA2, RMDN1,
TRIOBP, CCDC184, GCLM, LDOC1, TMEM115, NFAM1, POU3F3, RCCD1, DMWD, SLX9P1, TM9SF1, CPB1, LDHC, CYP27C1, HTR6, UBE2J1, CDS2, CAPZB, SPANXN5, PLA2G12A, TTC9C, AKT1S1, GARS1, AGGF1, TANK,
CERK, TBC1D22A, PRR13P3, ATP13A5, NDUFAF6, KCNS3, UBE2V2, TMEM182, CADPS, PAPPA, ACSM5, UBE2NL, ALG14, RAN, ARFGAP2, TSC22D2, FAM219A, P2RY4, SLC12A1, FBXO2, ISM1, LASP1, TAB3, EIF3H, TEN1,
POLR3E, GYG1, AP1G1, IZUMO2, MRPS10, CMIP, PIP5K1B, CDK14, NRL, POLR2J2, INPP4B, SLC12A7, FN3K, LOC149351, EPS8, C16orf54, PRCP, PSME1, RBPMS, BOD1L2, ADAR, ZNHIT1, ATP5PB, UBE2N, CHP1,
ARL8A, VDAC2, ME2, TXN, GATD3, FGF7, GPX4, STX12, CEACAM20, BLOC1S2, PRKAR2B, VPS11, GFM2, KYAT3, TNFRSF21, PWWP2B, EXOC1, LIAS, PEX10, GET4, MIMS1, TMEM245, CENPE, VAT1, GRAMD4,
HSP90AB1, PSMD8, TUBB3, AP5S1, LLPH, GNAO1, COPS3, BAG2, CHCHD4, ISX, B3GALT1, AQP11, MSL3B, NLE1, SLC25A16, TRAPPC1, CAPZA1, B4GALT6, KLHL12, MAPRE1, PRXL2B, DNAI2, APOL1, MMS22L, FAM91A1,
BZW1, HYCC1, TXNDC5, DIPK1B, MPPE1, RSL24D1P11, DYNLL2, RDH12, BRF2, LOC100131532, KCND3, NANS, MPZL1, CCDC170, CPLANE2, GLIS3-AS1, LOC100268168, LRRC3B, HLA-DQB2, ME1, DFFA, SMIM10L2A, FHIT, JKAMP, USP5,
SLC25A10, TIMM13, RTL8A, SDR39U1, PLEKHG7, AKR1B10P1, TSLIG3A, SUSD1, ARHGDIA, MRPL42P5, CSDE1, TYSND1, ATP8A2, RRAGB, CHCHD5, ACTRT3, MTFP1, PCOTH, PHF1, SNX12, CIMIP5, TPM3, ZC3H8, NEUROG3, LOC728470,
EVL, TEDC2, GLRA3, RNASEK, GEMIN6, PCTP, VPS4A, RSL24D1, TTC1, OSCP1, RTN3, TSPAN6, TBC1D19, LINC02875, LOC100131785, CXXC4, BEX1, DRG2, NFE2L1, PRDX2, PRAF2, PPFIBP2, HAAO, CEP70, EML2,
RCC1, IL1RAP, OAT, SLC39A7, MRPL52, HSP90AA1, ZC4H2, NDUFA7, ABCA9, RPS26, CCT6A2P, ARMCX2, PYROXD1, FBLN5, SDHCP2, RAB1A, GNAZ, CPT1A, ETFDH, IFNAR1, RAB1B, CHMP1B, LOC100129361, ATP5F1C, TGFBR2,
GRIN2D, IDH3B, NIPA2, PSMD14, KIF2A, DCC, DDX19A, RAB11A, KPNA2, RAB8B, ZFYVE1, ZSCAN20, BCAP31, RWDD2B, KCTD7, ERCC2, TRIP12, GOSR2, ALDH4A1, PALM2AKAP2, MARCO, VPS9D1, QPRT, RBMS1, IGSF6,
LOC727803, ITPRIPL2, MIR205HG, RTCA, RNF185, GTF2B, PRKACA, FST, CSMD2, TUBB7P, CCDC85A, DLK1, SUPT4H1, LOC100287852, MRPS14, WASHC5, ACHE, PLCH1, CLEC12A, LOC390760, PLEKHA5, CYP2B6, ANK1, LOC100133211, LARP1,
CAP1, LGALS8, SIN3B, VBP1, TFR2, ZNF93, GOLGA8IP, GPC4, FGF7P6, TEKTL1, LAMA3, TNFRSF19, IFITM5, AP5Z1, MYG1, PEG10, RTL4, CTXN3, TIMM8B, SOWAHC, MAP2K6, XCR1, GPSM3, WDR77, TMPRSS11E,
CYSTM1, SIL1, ARMCX1, WDR45, FSD1L, SIRPD, TIMCCP1, ZDHHC8BP, FITM2, LINC00294, CDKN3, XBP1, SLC2A6, MIA3, UBE3D, RTCB, EEF1E1, PPP1R18, CD37, C3AR1, VDAC3, TMPRSS2, ZNF622, TMEM100, SOS1,
NAP1L1, DARS2, SSTR1, ATP5MC3, PSEN2, WBP11P1, PLA2G1B, YARS1, INPP5K, PSMB2, COMMD8, MRPL23, IL18R1, VPS35, PTBP2, AP2B1, FAM174A, ZWINT, SMPX, MEGF9, LILRA6, DNER, TXNL1, CHCHD3, CRYBB2P1,
CDX1, OR1D5, PHETA2, TPBG, CDH11, TFAP2C, SNX10, PTPN13, RGS16, RGS3, CYP11B1, SLC43A3, WDR37, LOC391722, OXTR, ABHD11, TMEM201, BCAM, DDX49, IRAG1, CIMIP2C, LOC389842, INTS5, ABTB3, MARS1,
PTPN22, PGR, ACTG1P4, TMEM167A, OR10A2, LDHA, RRP7A, ATP1B1, HVCN1, TSGA10, TTC39B, ARMC6, HIBCH, CIAO1, GPR78, ASB1, C3orf22, FKBP4, OGDH, DUSP8P1, LOC344382, RRAGC, OR4K2, NDUFA6, SERF2,
EDA, IL38, PGAM1, AZI2, SLC25A45, METAP1D, FERD3L, SLC37A4, RNPS1, EXOC2, EBI3, TTLL2, SUCLA2, RBM34, ELAPOR2, MRPL37, NPBWR1, ACOT13, GAP43, C21orf58, LOC100418883, DCUN1D5, CXCL17, AP3M1, TEX56P,
UFD1, ATXN1L, SRP68, AKAP13, MIR4435-2HG, PSMA7, HSPA4L, LPAL2, KRT222, EOLA1, HORMAD1, TAF12, APOC2, CHMP1A, TBCA, LOC100129434, CNNM2, RAP1B, UBE2L3, CEP126, FAT4, SCIMP, ACOX3, ZFPL1, PLD4,
TUBBP6, PAFAH2, KIF20A, ITM2B, PLD6, MINDY3, TMEM207, ASL, MAPRE3, SUOX, SLC25A21, MSH3, GDF11, CLTB, PCYOX1L, HASPIN, NSMCE3, KIAA0319, DYNLRB1, ANKRD52, CX3CR1, NUTF2, ALDH1B1, LOC729164, NLRC5,
TMPRSS3, LMX1A, BCKDHA, STARD3NL, RER1, UQCC5, ANO9, SNX24, RAB42, KCNG4, MRPS11, ATP1B4, KXD1, SMCR5, LINC01590, ASB16, LOC400553, FOXP4, FOXN3-AS1, EAF1, SPATA32, RALYL, OR7E5P, CALML5, RAB2B,
LRPPRC, CSNK1A1L, DHRS9, ERN2, BLZF1, MYL12B, ADAT3, TKT, GPR156, MRPL21, HMHB1, SMG9, PPP1R11, R3HDML, LGI2, VPS18, SHISA3, TMEM220, ARL2BP, RALA, CABP5, GPR143, IGFBP1, COPG2, ARFGEF2,
NIT2, ALKBH6, UQCRQ, GDPGP1, NOP56P2, RAB5A, BLVRB, PPTC7, CACUL1, LNPK, RRAS2, RPAP3, XPR1, PPIAP26, FAM174C, PFDN4, BCLAF3, RSPO4, HEXA, OCRL, NARS1, TNFRSF8, COMMD9, RHEB, ACSL4,
FAM174B, ANKRD50, CYREN, CLCN1, EXOC5, HECTD3, SLC67A1-AS, CALR, LINC01120, PCYT2, CFAP46, RERG, TREX1, HMBS, SLC25A3, IDH1, ZNF707, ADCY7, STK17A, PARVB, PRKAR1A, CPTP, ASB4, SPATS2L, OLFML3,
LCN1, FREY1, NDUFAF2, APOC4, SIGLEC6, MECR, POP4, ANXA3, PCDH8, AP2A1, BYSL, PSMB10, EMC7, MRGPRD, KRTAP19-8, ACBD3, MRPS15, SNAPIN, REEP6, KRTAP4-1, CLPB, KRT6C, CDH8, RAC3, ODAM,
FAM3A, FRMPD1, MAP2K4, TRIM10, SCRT2, STARD4, LYPD3, GATA6, EIF6, ULBP1, DCAF12, LRRC8E, BLTP3B, EPB41L4A-AS2, COX6C, STAP2, CDR1, GKN1, ALDH2, PFDN2, CRBN, PLAA, RBM3, SLC7A4, ATP5F1A,
MTFR1L, PBDC1, SYCE3, FUOM, REEP4, CHCHD2P6, PSMD2, VAC14, HDLBP, GATC, UBE2Q2, SLC6A15, GPR142, AAGAB, ICMT, LINC00957, RHOQ, HSPA8, VPS4B, TAF6L, ANO10, BLVRA, ST13P2, NGF, ISCA1,
VDAC1P1, COPG1, TRIM36, MT1B, ILRUN, TERF2IP, GPX1, GLRX5, GYPC, CLCN6, LINC02716, CHST7, TPP1, VWA8, IFNL2, BNIP3, BHMT2, SMAD5-AS1, MEAF6, SNHG14, RABEP1, H2AJ, RDH11, TRPV2, NPRL3,
P2RY13, HCRT, KLK9, LOC100128364, PARD6G-AS1, IGF2, ZMYND15, AR, SSR1, MIR99AHG, BLOC1S6, AMDHD2, CLPP, RTL8C, SMAD2, ATP5PDP3, HSPA4, B4GALT7, USP12, EDDM3A, LILRA4, AIMP2, CFAP206, FAM20C, LEPR,
CES1, UFSP1, TRIM58, FAM216B, GEMIN7, UBOX5, SEC31A, LPXN, NEB, LOC728739, USP20, ALDOB, ABCA1, TMEM175, DPP3, ISOC2, PNPO, PROP1, NOP9, MOSPD1, BCAS4, ZBTB7B, OR4D2, AMPD3, UPK2,
SGCD, SIM2, PHGR1, TAS2R60, GUCY2F, LHX8, ZNF229, DNTTIP2, VWA5A, HCN4, GSK3B, SMARCA1, MRPS33, BRAP, FNDC11, FBXO43, IRF2BPL, DNALI1, ARHGAP30, CTRB2, QARS, CAPNS2, C1S, SEPHS1P4, CKM,
SCD5, TBC1D10B, OR10H2, INCA1, PCYT1A, TBXT, NANOS1, ZFYVE27, DCUN1D4, ULK4P3, PDHX, CABP4, LGALS3BP, SLC5A12, B3GALT4, OXNAD1, ZSCAN5A, FGD2, C9orf163, ADAM29, ARMCX5, LRRC61, PITX2, ORMDL2, SNX2,
KCNA6, ZCCHC17, KCMF1, ATP7A, LINC00654, DHODH, RSPH6A, ALDH3A2, STAM2, UBLCP1, ACOT8, CACNA2D2, WASHC2A, C19orf12, HCFC1R1, PCLAF, MIER2, N4BP3, SMURF1, SOWAHD, SDSL, IFNL3, BPIFB3, SPINDOC, NECTIN2,
PLIN1, PHF6, ACSM2A, RNF20, USP8, SASH3, ARMH4, YIPF2, TMEM72, CHMP7, SEC22B, UQCRC1, POPDC3, RAB32, PODXL2, NOC4L, LOXHD1, MESP2, PIK3R5, GPR12, FBXL14, ANKRD13C-DT, LBH, CAMKMT, RHCG,
PRKAR2A, PPBPP1, RFNG, FCER1G, TM9SF4, TTF2, WDFY1, ORAI1, PLEKHB2, STMN2, LPO, AGTPBP1, NOL6, LOC401176, PDHB, ARHGAP24, SERPINA6, SNX31, GPX3, CNR2, HSPA13, PSME3IP1, MLLT11, LINC00608, NDUFV2,
HMX3, TNFRSF13C, AURKB, IL26, PP14571, RBBP8, HCK, ELOVL6, RAB29, HIF1AN, ASB16-AS1, UST, RP9P, FDX2, CSNK1A1P1, PHYH, RIT1, VCP, GGT3P, INTS7, OR13C2, LOC100130746, MRGBP, TUBB2A, MAP1B,
GNPDA1, SCGB1A1, CRYBB2, COL14A1, OR4K1, CCDC187, RRP12, CFC1, RANBP3, NRIP3, SPINK7, PATE3, MRPL15, DYSF, TTC12, EFNA4, ATP6V1D, H3C12, INHBC, IPO4, AMIGO3, SCAMP4, ABCA6, UBR1, FXYD3,
LOC439951, NAP1L4, KCNK7, ALG1L1P, IL36A, EIF1B, ALPP, JOSD2, NOLC1, AXDND1, SLC25A22, ATPSCKMT, PDCD5, GDNF, PPM1F, OR5L2, FCN1, PHLDA1, SENP5, CANT1, AZGP1, NDUFB10, C6orf132, HNF1A-AS1, ANAPC13,
TTC5, FGF7P3, LYPD2, PDE4D, ADARB2-AS1, MYOD1, CFAP61, OTUD6A, ACKR5, CD248, G6PC3, DNAJC5, ZNF610, RESP18, SPDYC, PI4K2A, RPL3L, FKRP, SNRPCP2, NEIL2, DPCD, NSMCE1, ARFRP1, CLINT1, TEX44,
COMP, ENTR1P2, CKAP4, MRPL42, KIAA1958, HMGCL, INKA1, OR52E8, CINP, WDR7, TTLL8, DOCK11, PLAC8, MT1M, SYK, CNGB1, TGFB1, MUC3B, ARRB1, DIO3OS, MAFG, SKP1, GYG2, NOL3, CETP,
ADAM33, TSN, CC2D2B, CARD14, WDR93, BRD3OS, CHRNB2, IAPP, LINC-PINT, PLAAT1, CDC25A, STAU2, CDK3, CD8B, OR7A10, PPM1E, COPE, OR4F3, SRD5A1, BIN3-IT1, KMT2D, LOC100128416, PTGIR, APEX2, BICRA,
DEFB104A, PRR23A, OR2H1, TMEM277P, SMAD6, SCOC, AQP5, GRSF1, LOC100130331, B3GNT6, TRPT1, ARL1, DOLK, ABHD3, SIAE, OR4D6, SLC31A1, RNASEL, NATD1, LOC286359, SPSB4, KRT85, BEST4, ATL1, OR2W5,
CHRND, WDR62, ADAMTSL4-AS1, CR2, SRPRB, ST14, GADD45A, SMTNL1, MT2A, RAB18, DMAC2L, KRT8P45, UBA52, PTP4A1, DPYSL5, IQCJ, SGSM1, CDCA8, DPH3, CHRNA6, CLDN19, ACAA1, NSMCE2, CD3D, BICC1,
EIF5B, CT47A11, MYOG, SLC34A3, LOC100128164, SHANK2-AS3, DKKL1, HDAC11, MAFA, WNT5A, LIN52, ERVV-1, CASKIN2, COLCA1, TAGAP, FGF3, ALDH3B1, SPIRE2, SOD2, TM6SF2, LCE3E, TMEM150B, SNAPC3, NR1I3, SLC34A2,
LOC100286895, LOC388849, SACM1L, SUSD3, CLIC3, TUBB4B, LAMA1, CYP2W1, PLOD1, GPR3, NCKAP1L, SLC17A4, ATPAF2, LOC643438, NPM2, SFXN1, CLCN3, ARSD, KIF21A, RAB30, ATAT1, NKX2-3, GPANK1, LGALS9B, RAVER1,
CISD2, PRR29, FKBP15, CYLD, TMEM167B, CLEC9A, MACROD2, ZNF787, GPBAR1, MPL, PSTK, TMEM35A

Gene list: substantia nigra, pars compacta, right
